Axillary Pterygium
Homo sapiens, Harmonizome dataset DisGeNET Gene-Phenotype Associations

Link: https://www.disgenet.org/browser/0/1/0/C1844738
Set type: phenotype
Association: gene-phenotype associations curated from genetic association studies
Measurement: genetic association by data aggregation from genome-wide association and other genetic association studies

Genes (7):
- ITGB4 (integrin subunit beta 4)
- GPC6 (glypican 6)
- EFNB1 (ephrin B1)
- PLEC (plectin)
- ITGA6 (integrin subunit alpha 6)
- CHRNG (cholinergic receptor nicotinic gamma subunit)
- MYH3 (myosin heavy chain 3)
